Organism: Sus scrofa
Source: Gene Ontology annotations
Aspect: molecular function
Evidence codes: IEA electronic annotation

Genes annotated directly (1):
- ATP2B3 (ATPase plasma membrane Ca2+ transporting 3): enables, IEA

GO term: P-type calcium transporter activity involved in regulation of presynaptic cytosolic calcium ion concentration
A calcium-transporting P-type ATPase activity involved in regulation of presynaptic cytosolic calcium ion concentration.
Identifier: GO:1905056
Synonyms: ATP phosphohydrolase (Ca2+-transporting) involved in regulation of presynaptic cytosolic calcium ion concentration; ATPase-coupled calcium ion transmembrane transporter activity involved in regulation of presynaptic cytosolic calcium levels; Ca(2+)-transporting ATPase activity involved in regulation of presynaptic cytosolic calcium ion concentration; Ca2+-pumping ATPase activity involved in regulation of presynaptic cytosolic calcium ion concentration; Ca2+-transporting ATPase activity involved in regulation of presynaptic cytosolic calcium ion concentration; calcium transporting ATPase activity involved in regulation of presynaptic cytosolic calcium ion concentration
Parent terms: is a P-type calcium transporter activity
